Phenotype: utilization of sulfur source: decreased (gamma-Glu-Met)
Species: Saccharomyces cerevisiae S288C
Database: Saccharomyces Genome Database phenotype annotations
Parent terms: is a utilization of sulfur source: decreased

Genes whose perturbation gives this phenotype (5):
- DUG2 (glutamine amidotransferase subunit DUG2): null, classical genetics, defective in utilizing γ-Glu-met as a sulfur source in a MET17 null background that exhibits growth  PMID:40288644
- DUG3 (glutamine amidotransferase subunit DUG3): null, classical genetics, defective in utilizing γ-Glu-met as a sulfur source in a MET17 null background that exhibits growth  PMID:40288644
- ECM38 (gamma-glutamyltransferase): null, classical genetics, severely defective in utilizing γ-Glu-met as a sulfur source in a MET17 null background that exhibit PMID:40288644
- OPT2 (Opt2p): null, classical genetics, severely defective in utilizing γ-Glu-met as a sulfur source in a MET17 null background that exhibit PMID:40288644
- SEO1 (putative permease SEO1): null, classical genetics, severely defective in utilizing γ-Glu-met as a sulfur source in a MET17 null background that exhibit PMID:40288644
